Relations of Homo sapiens HP in MSigDB transcription factor motif sets, through Pathway Commons

HP has its expression controlled by ESRRA; RUNX2.